Organism: Arabidopsis thaliana
Source: Plant Cistrome DAP-seq (O'Malley et al. 2016)
Assay: DAP-seq on native, methylated leaf genomic DNA
Peaks: 846
Target rule: peak summit from 1,000 bp upstream to 200 bp downstream of the gene start

Genes with a peak near their start (277):
GLT1, PDIL5-1, MS5, AT3G60410, BSK4, AT3G48800, AT4G19270, AT1G15825, PME3, AT2G23390, LBD11, AT1G34630, ADF11, AT1G18280, AT2G48080, AT4G07950, AT3G54510, AT3G55690, AT3G44950, TMN7, AT5G41940, AT3G01630, OTP43, GSL1, AT5G49138,
PEX13, MAK10, XXT3, PSAD-2, AT3G60320, AT4G13720, AT2G23672, AT3G50250, AT4G25410, CDC48C, AT2G48030, AT5G60460, FHIT, AT5G55580, TRM25, AT5G03660, CYSB, AT5G10340, AT2G37000, AT4G16215, DEAR2, AT3G63400, AT4G02940, AT1G51370, AT4G02820,
NHL3, AT5G22870, NTT, RHA3A, AT5G32470, AT2G41225, 2-Cys Prx B, AT2G25760, AT1G65080, AT3G45770, AT3G15780, AT2G25800, OFP12, AT2G28600, AT1G27590, AT2G41760, AT5G06280, CAT5, AT1G74929, B73, AT5G09560, AT5G64320, BSK1, AT4G02370, AT1G04945,
FOLT1, AT1G01453, AT3G23940, AT1G65950, AT5G55040, AMT1;3, AT2G04090, AT5G42635, AT3G45880, AT1G65070, AT5G55060, AT3G01520, AT5G17070, CKX7, SPPL5, TIM9, AT2G02061, AT5G62650, AT1G68500, EMB3131, AT2G01023, ARP6, AT5G62200, AT1G13820, AT3G27420,
AT5G65990, MCM4, AT3G02740, AT2G32600, AT3G12502, AT5G53440, AT1G18270, RSW10, IMS1, SK20, E2F3, AT3G28330, AT2G48075, TH1, AT5G19050, MGT4, AT1G77940, AT1G71850, U2B'', KT5, AGO3, ATRER1C1, AT2G21700, AT3G50270, Phox4,
EMB2219, GIK, AT4G28020, CINV1, AT3G26700, AT1G20290, AT1G10980, AT2G34970, AT4G30097, CSLB01, AT2G01480, AT5G25080, AT1G47497, AT5G38820, Tic20-I, NTRA, PDS1, ICK3, LACS6, AT2G40765, AT1G04930, AT3G10526, AT5G52960, ATS, AT1G05136,
AT3G50790, AT4G38670, AT5G16235, AT1G51580, SUVR4, AT3G50140, AT1G48750, AT1G11630, AT1G14780, AT2G13440, AT5G25070, AT1G56540, AT5G67510, AT1G56180, AT1G11540, HKL3, ORC1A, AT3G26130, TRXF1, AT5G25800, AT3G19630, NPX1, AT1G56060, MED22B, AT1G23390,
AT1G65230, PHB4, XXT4, GAD2, NTRB, CBSX4, AT1G34315, AT3G13780, GPP1, AT1G18680, AGO1, RAP2.9, TMM, AT2G21690, ELF7, LSU3, AT5G67020, SMT3, AT3G25580, AT3G44140, AT3G01720, AT1G44224, ACR11, AT4G30100, LST8-1,
AT1G15230, AT2G38330, AT3G07910, AT3G09630, AGP23, AT1G15240, NUP1, AT3G21215, AT4G31010, AT1G16310, AT1G04445, AT2G30560, AT1G20110, AT2G36130, AT3G58140, TAF15b, FTRA1, AT4G16748, ENO1, AT3G57700, AT1G71290, AT1G71280, EXO84B, HVA22K, SIGF,
AT1G20100, AT3G01620, ATH9, NDL1, AT1G12030, AT1G02370, AT1G77480, EIF2, ENODL17, AT5G19900, EMB3143, AT1G26100, PTP1, AT3G29300, AT2G24410, AT5G67010, CIPK18, AT2G33550, AT1G51570, PDE331, AT2G35920, AT2G20360, ORG1, AT1G75000, AT1G11930,
AT4G04925, AT4G11870, emb1796, AT3G01705, AT3G56130, AT2G32415, AT2G11005, AT1G15810, AT1G79870, MKK5, AT3G41761, AT3G55680, AT2G46490, CYP71B21, AT1G11640, AT3G48810, AT1G71370, AT1G63060, AT3G03920, LYK4, AT4G34265, AT1G33250, AT5G14720, PIPK11, AT2G22270,
RPA2, AT3G52610

Regulon: ERF5 binding targets
Family: AP2EREBP
Product: ethylene responsive element binding factor 5
GEO sample: GSM1925105
